Disease: Lymphoid interstitial pneumonia
Species: Homo sapiens
Database: DisGeNET, all sources
UMLS: C0264511
Class: Disease or Syndrome

Score below 0.1, mostly text-mined (17):
BCL6, IGH, IL6, IL18, CXCL10, TNPO1, PTPN11, CCL5, TGFB1, TP53, WNT5A, CDR3, TNFSF11, WNT4, RPTOR, MAPKAP1, ASXL1
